HEC1B
Homo sapiens, Harmonizome dataset DepMap CRISPR Gene Dependency

Link: https://depmap.org/portal/cell_line/ACH-000941
Set type: cell line
Association: gene-cell line associations by sensitivity of cell line to gene knockdown
Measurement: relative cell proliferation

Genes (407):
ASXL1, TMEM177, STAP1, ARHGEF18, PLEKHB2, MGAT5, NTRK1, AGBL2, PSD4, GAN, PDE4C, DACH2, TMCC2, GPR45, TBC1D8, AMER3, UNC5CL, ZRANB3, INPP4A, CEBPE, ENPEP, CFAP44, SLC7A8, GLUL, HLA-DMA,
OR10R2, RNF115, C19orf38, EREG, RAPGEF3, NUDT3, ORAI2, LCT, ATF7IP, ZAP70, AFF3, LRRC55, NXPH2, CMTM5, CD40, TMEM163, NPFF, FOXS1, LIPE, GLI2, BIN1, OR5AU1, SLC32A1, SPTBN2, KBTBD4,
EIF2AK4, SLC25A42, TM9SF1, TMEM109, P2RX3, SGCE, TMEM31, ARMC6, MAP3K19, IFT57, CGNL1, PCCB, FKTN, LMAN2L, PELI3, PCP4L1, CD6, TBC1D22B, COL8A1, CHMP4A, MUSTN1, TSBP1, PRKCI, NFIA, TREML4,
PRAF2, ARHGEF28, TNFSF8, ACTR1B, BARX1, AIF1, CGAS, SNX14, DTD2, VASP, LDLRAD3, KYNU, FBLN7, HCLS1, ST6GAL2, TRAP1, SMIM18, FHL2, RBM23, PSORS1C1, RETNLB, ILRUN, CCNT1, NCK2, C2orf42,
ZNF253, UGGT1, IRF9, IL38, SLC67A2, DEFB116, TMEM37, FLRT1, DEFB118, ASNS, PAX8, ABCD1, DSG1, PRG2, WFDC11, SV2A, KRT82, CDHR3, MADD, CHCHD5, BTBD8, NCAN, SLC13A1, ETFDH, HABP4,
CYBRD1, SCGB1A1, KLHDC8B, MICALL1, RABL2A, MYO7B, TIMM17B, RLBP1, OR6S1, SH2D7, INHBB, GJA5, C19orf44, LRRC2, MCCD1, PARD3, SLC43A1, MOG, ZNF80, UROC1, PSMB11, DNAH12, FAM114A1, PTPN4, SUCO,
MYH2, CRLF1, ZFP92, GSK3B, KLHL27, MARCO, IL37, HTR1A, IL1A, SERTAD1, HNF1B, VIM, CALN1, CYP26B1, UBA7, GSTM3, COG5, RBL1, DCC, ZNF662, GSPT2, KCNK7, ACSBG2, HDGF, BICDL2,
EVI5L, LRRC73, DBT, UBE2L6, CNBP, S100A12, SYT17, VPS37C, ST3GAL6, CEP135, OR9G4, RNASE13, CDH2, CILP2, CEP89, GJC1, NCKAP5, LRRC40, MFAP4, TAGLN3, DMKN, SGCA, SLC9A2, DCBLD1, VSNL1,
CNNM4, C2orf69, DPPA5, ALDH1L1, ZNF473, PGLYRP1, VCAM1, RHAG, PTAR1, PDE8B, MINAR2, SLC5A1, TRIP13, AHNAK, BLTP3A, FER1L6, TRIM14, TSC2, SUN5, ATP6V1B1, SCGB1D1, LRRC17, SPRED1, GPR6, NAA80,
TMED3, GJD4, SYNGR4, IHO1, KCNJ3, AP5B1, HOXB3, SSX1, F3, RASL11B, RBM6, MLXIPL, CYP2S1, RNASE1, JPH4, RTN3, PC, NXPE3, SORT1, SOCS6, HSPA13, CHRNB4, TP53I11, ITGA10, LYPD1,
MTMR11, MLIP, OR1J4, OR4K13, SYP, YPEL3, AP1G2, CES4A, KIAA1143, INKA1, YIPF2, HOMEZ, FAM178B, PAK5, KRTAP8-1, TRAPPC13, ZNF280D, CBLIF, UBXN6, OR10T2, SHFL, CHST7, ENOX2, ITGA4, PCCA,
ARID5A, ZNF541, NWD1, LGR6, MGAT4A, SACK1C, CIC, GDI2, CUL7, XKR7, IL1B, VWA3B, POLH, ITIH3, ZNF510, PARM1, OR10AD1, WDR38, PBX4, ARID1B, EFHC1, GJD2, APLF, KRT83, TSC1,
MMP11, TACR1, RAB31, WDR45, RNF222, TET3, CLPSL2, NFYA, PLAGL2, SELP, ASIC5, LAP3, KHDC4, ANO8, CYTH2, LMO4, TLDC2, PROC, STAB1, HAX1, DLGAP4, IL1RN, GABRR2, CIMAP3, SIGLEC5,
ATP1A3, CRACDL, CIART, ANAPC16, SLFN12L, NAA40, HNMT, KXD1, PAQR4, BLOC1S3, IL18R1, ALDOC, RGL4, KLC3, YIPF3, GIPC3, ICAM4, DOCK3, POU6F1, C9, CD48, OR9G1, SSBP4, TMEM79, CATSPERG,
CEBPG, WFDC9, P2RY6, TRAPPC10, KCNIP3, HRH4, NPL, PSRC1, PRKAG1, ERBB2, GDF5, ACBD4, GMFG, CLPS, LYG1, ARHGAP31, ST3GAL5, RAI14, CCNB3, ATG2A, DERL3, HMOX1, TSTD1, STAR, CD5L,
TMPRSS7, SMUG1, PGLYRP2, CORO7, ERBB3, ZFYVE26, PRICKLE4, SLC22A8, UHRF2, OR51Q1, CCDC74B, FGD2, RIOX2, CENPU, ZAR1, RIN1, HSPBAP1, DNASE1L1, TTBK1, ZNF81, WDR5B, GPR15, SLC7A13, TMEM106A, GCN1,
ARMC2, DMRTC2, TBR1, SLITRK4, COMMD9, ESYT3, ADCY4
